GO term: melanocyte apoptotic process
Species: Sus scrofa
Database: Gene Ontology annotations
Description: Any apoptotic process in a melanocyte, the main structural component of the epidermis.
Identifier: GO:1902362
Parent terms: is a apoptotic process
Aspect: biological process
Evidence codes: IEA electronic annotation

Genes annotated directly (1):
- FAP (fibroblast activation protein alpha): involved in, IEA
